# silicosis

Organism: Xenopus laevis
Source: Alliance of Genome Resources disease annotations
Evidence codes: IEA electronic annotation

A pneumoconiosis that is an inflammation and scarring of the upper lobes of the lungs causing nodular lesions resulting from inhalation of silica, quartz or slate particles.

Associated genes (11):
- c3.S (complement C3 S homeolog): implicated via orthology, IEA based on C3 (Hsa)
- chit1.S (chitinase 1 (chitotriosidase) S homeolog): implicated via orthology, IEA based on CHIT1 (Hsa)
- ctla4.L (cytotoxic T-lymphocyte associated protein 4 L homeolog): marker via orthology, IEA based on CTLA4 (Hsa)
- hmox1.S (heme oxygenase 1 S homeolog): marker via orthology, IEA based on HMOX1 (Hsa)
- tnf.S (tumor necrosis factor S homeolog): implicated via orthology, IEA based on TNF (Hsa)
- c3.L (complement C3 L homeolog): implicated via orthology, IEA based on C3 (Hsa)
- ctla4.S (cytotoxic T-lymphocyte associated protein 4 S homeolog): marker via orthology, IEA based on CTLA4 (Hsa)
- kif3a.S (kinesin family member 3A S homeolog): marker via orthology, IEA based on KIF3A (Hsa)
- tnf.L (tumor necrosis factor L homeolog): implicated via orthology, IEA based on TNF (Hsa)
- hmox1.L (heme oxygenase 1 L homeolog): marker via orthology, IEA based on HMOX1 (Hsa)
- kif3a.L (kinesin family member 3A L homeolog): marker via orthology, IEA based on KIF3A (Hsa)

Identifier: DOID:10325
Synonyms: pneumoconiosis due to silicates; silica pneumoconiosis; silicoses; silicotic fibrosis of lung
Parent terms: is a pneumoconiosis
